Phenotype: Perifollicular hyperkeratosis
Species: Homo sapiens
Database: Human Phenotype Ontology gene annotations
Description: Increased amount of keratin (visible as white scales) surrounding hair follicles.
Identifier: HP:0007468
Parent terms: is a Hyperkeratosis; is a Abnormal perifollicular morphology

Genes with this phenotype in their diseases (2):
- HLA-DRA (major histocompatibility complex, class II, DR alpha): Graham Little-Piccardi-Lassueur syndrome (ORPHA:505, very frequent)
- KRT86 (keratin 86): monilethrix-1 (OMIM:158000)
